Set: PMC3305585-1477-5956-10-11-S3.XLS-Up-Down Regulated-DOWN-REGULATED
Species: Homo sapiens
Database: Enrichr library Rummagene signatures
Study: PMC3305585
Set type: gene sets mined from supplementary tables of open-access papers
Resource: https://rummagene.com/

Labelled up (47):
- RNASE11 (ribonuclease A family member 11 (inactive))
- EIF3I (eukaryotic translation initiation factor 3 subunit I)
- GNB1L (G protein subunit beta 1 like)
- RAB37 (RAB37, member RAS oncogene family)
- NME5 (NME/NM23 family member 5)
- PRPSAP2 (phosphoribosyl pyrophosphate synthetase associated protein 2)
- SEMG2 (semenogelin 2)
- RMND1 (required for meiotic nuclear division 1 homolog)
- HSPA4 (heat shock protein family A (Hsp70) member 4)
- SEMG1 (semenogelin 1)
- IL12A (interleukin 12A)
- PRKAR2A (protein kinase cAMP-dependent type II regulatory subunit alpha)
- GRK4 (G protein-coupled receptor kinase 4)
- SERPINB5 (serpin family B member 5)
- SIKE1 (suppressor of IKBKE 1)
- CTNNA3 (catenin alpha 3)
- ST3GAL4 (ST3 beta-galactoside alpha-2,3-sialyltransferase 4)
- PAF1 (PAF1 component of Paf1/RNA polymerase II complex)
- APOA1 (apolipoprotein A1)
- BPNT1 (3'(2'), 5'-bisphosphate nucleotidase 1)
- PSMA3 (proteasome 20S subunit alpha 3)
- LMNA (lamin A/C)
- NQO2 (N-ribosyldihydronicotinamide:quinone dehydrogenase 2)
- TBCC (tubulin folding cofactor C)
- RAB3IL1 (RAB3A interacting protein like 1)
- ATP5F1B (ATP synthase F1 subunit beta)
- GDI2 (GDP dissociation inhibitor 2)
- MAP3K7 (mitogen-activated protein kinase kinase kinase 7)
- EIF2S1 (eukaryotic translation initiation factor 2 subunit alpha)
- HIBADH (3-hydroxyisobutyrate dehydrogenase)
- OPA1 (OPA1 mitochondrial dynamin like GTPase)
- NME7 (NME/NM23 family member 7)
- PRPS1 (phosphoribosyl pyrophosphate synthetase 1)
- LCMT1 (leucine carboxyl methyltransferase 1)
- ANXA5 (annexin A5)
- YWHAZ (tyrosine 3-monooxygenase/tryptophan 5-monooxygenase activation protein zeta)
- GSTP1 (glutathione S-transferase pi 1)
- ALDH2 (aldehyde dehydrogenase 2 family member)
- VPS39 (VPS39 subunit of HOPS complex)
- PSMB8 (proteasome 20S subunit beta 8)
- SEPTIN1 (septin 1)
- HSPB1 (heat shock protein family B (small) member 1)
- CMPK1 (cytidine/uridine monophosphate kinase 1)
- AKT2 (AKT serine/threonine kinase 2)
- POLI (DNA polymerase iota)
- TFB1M (transcription factor B1, mitochondrial)
- UCHL5 (ubiquitin C-terminal hydrolase L5)
